GO term: heme B biosynthetic process
Species: Canis lupus familiaris
Database: Gene Ontology annotations
Description: The chemical reactions and pathways resulting in the formation of heme B, a Fe(II) porphyrin complex readily isolated from the hemoglobin of beef blood, but also found in other proteins including other hemoglobins, myoglobins, cytochromes P-450, catalases, peroxidases as well as b type cytochromes.
Identifier: GO:0006785
Synonyms: haem B biosynthesis; haem B biosynthetic process; heme B anabolism; heme B biosynthesis; heme B formation; heme B synthesis
Parent terms: is a heme biosynthetic process
Aspect: biological process
Evidence codes: IEA electronic annotation

Genes annotated directly: involved in, IEA (8):
ALAD, ALAS1, ALAS2, CPOX, FECH, HMBS, PPOX, UROS
